MYBPC2 (Homo sapiens): relations recorded in MSigDB transcription factor motif sets

MYBPC2 has its expression controlled by ESR1; ESRRA; HOXA4; MEF2A; RUNX1; SMAD1; VSX1.